Boucher Neuhauser syndrome
Homo sapiens, Enrichr library Rare Diseases AutoRIF Gene Lists

Set type: genes associated with a disease
Resource: https://amp.pharm.mssm.edu/geneshot/

Genes (9):
- ATXN1 (ataxin 1)
- ECD (ecdysoneless cell cycle regulator)
- IHH (Indian hedgehog signaling molecule)
- PNPLA6 (patatin like domain 6, lysophospholipase)
- POLE (DNA polymerase epsilon, catalytic subunit)
- POLR3A (RNA polymerase III subunit A)
- POLR3B (RNA polymerase III subunit B)
- POMC (proopiomelanocortin)
- SCD (stearoyl-CoA desaturase)
